Set: TG(22:2(13Z,16Z)/20:1(11Z)/22:6(4Z,7Z,10Z,13Z,16Z,19Z))
Species: Homo sapiens
Database: Harmonizome dataset HMDB Metabolites of Enzymes
Link: http://www.hmdb.ca/metabolites/HMDB54459
Set type: metabolite
Association: protein-metabolite associations by manual literature curation
Measurement: association by literature curation

Genes (34):
- CEL (carboxyl ester lipase)
- DGAT2 (diacylglycerol O-acyltransferase 2)
- PNPLA3 (patatin like domain 3, 1-acylglycerol-3-phosphate O-acyltransferase)
- PLB1 (phospholipase B1)
- APOC3 (apolipoprotein C3)
- SLC27A1 (solute carrier family 27 member 1)
- CPT2 (carnitine palmitoyltransferase 2)
- CD36 (CD36 molecule (CD36 blood group))
- MOGAT1 (monoacylglycerol O-acyltransferase 1)
- APOA4 (apolipoprotein A4)
- APOB (apolipoprotein B)
- PNLIPRP2 (pancreatic lipase related protein 2 (gene/pseudogene))
- P4HB (prolyl 4-hydroxylase subunit beta)
- DGAT1 (diacylglycerol O-acyltransferase 1)
- APOE (apolipoprotein E)
- CETP (cholesteryl ester transfer protein)
- MTTP (microsomal triglyceride transfer protein)
- LIPC (lipase C, hepatic type)
- MOGAT2 (monoacylglycerol O-acyltransferase 2)
- LIPG (lipase G, endothelial type)
- PNLIPRP1 (pancreatic lipase related protein 1)
- PNPLA4 (patatin like domain 4, phospholipase and triacylglycerol lipase)
- CPT1A (carnitine palmitoyltransferase 1A)
- APOA5 (apolipoprotein A5)
- MGLL (monoglyceride lipase)
- LIPA (lipase A, lysosomal acid type)
- LIPF (lipase F, gastric type)
- LIPE (lipase E, hormone sensitive type)
- CES1 (carboxylesterase 1)
- MOGAT3 (monoacylglycerol O-acyltransferase 3)
- CPT1B (carnitine palmitoyltransferase 1B)
- LPL (lipoprotein lipase)
- PNLIP (pancreatic lipase)
- APOA1 (apolipoprotein A1)
